Pathway: testosterone biosynthetic pathway
Species: Rattus norvegicus
Database: Rat Genome Database Pathway Ontology annotations
Description: Those metabolic reactions involved in the synthesis of testosterone, a C19-steroid hormone secreted primarily in the testes and ovaries and to a lesser extend by the adrenal glands.
Identifier: PW:0000778
Parent terms: is a C19-steroid hormone biosynthetic pathway
Evidence codes: ISO sequence orthology; TAS traceable author statement

Genes annotated directly (14):
- Star (steroidogenic acute regulatory protein): TAS PMID:18821018
- Sult2a1 (sulfotransferase family 2A member 1): ISO PMID:18821018
- Sts (steroid sulfatase): ISO PMID:21693170
- Hsd17b2 (hydroxysteroid (17-beta) dehydrogenase 2): ISO PMID:15583024
- Por (cytochrome p450 oxidoreductase): ISO PMID:18821018
- Fdx1 (ferredoxin 1): ISO PMID:18821018
- Hsd17b3 (hydroxysteroid (17-beta) dehydrogenase 3): ISO PMID:18821018
- Hsd3b1 (hydroxy-delta-5-steroid dehydrogenase, 3 beta- and steroid delta-isomerase 1): ISO PMID:15583024
- Srd5a1 (steroid 5 alpha-reductase 1): ISO PMID:18821018
- Cyp17a1 (cytochrome P450, family 17, subfamily a, polypeptide 1): ISO PMID:18821018
- Hsd3b2 (hydroxy-delta-5-steroid dehydrogenase, 3 beta- and steroid delta-isomerase 2): ISO PMID:15583024
- Fdxr (ferredoxin reductase): ISO PMID:18821018
- Srd5a2 (steroid 5 alpha-reductase 2): ISO PMID:18821018
- Cyp11a1 (cytochrome P450, family 11, subfamily a, polypeptide 1): ISO PMID:18821018
